Organism: Homo sapiens
Source: Harmonizome dataset DisGeNET Gene-Disease Associations
Set type: disease
Association: gene-disease associations curated from genetic association studies
Measurement: genetic association by data aggregation from genome-wide association and other genetic association studies

Genes (8):
SMN1, LEP, GSK3B, IFNG, SMN2, HMGB1, C5, LEPR

Gene list: Secondary Peritonitis
Link: https://www.disgenet.org/browser/0/1/0/C1449647
